GO term: type 2 fibroblast growth factor receptor binding
Species: Sus scrofa
Database: Gene Ontology annotations
Description: Binding to a type 2 fibroblast growth factor receptor (FGFR2).
Identifier: GO:0005111
Synonyms: FGFR2 binding; heartless binding
Parent terms: is a fibroblast growth factor receptor binding
Aspect: molecular function
Evidence codes: IBA biological aspect of ancestor; IEA electronic annotation

Genes annotated directly (4):
- FGF7 (fibroblast growth factor 7): enables, IBA
- FGF18 (fibroblast growth factor 18): enables, IBA; IEA
- FGF10 (fibroblast growth factor 10): enables, IBA; IEA
- FGF17 (fibroblast growth factor 17): enables, IBA; IEA
